Mesenchymal Stem Cells
Mus musculus, miEAA, miRWalk Organs mature

microRNAs (5):
mmu-miR-204-5p, mmu-miR-211-5p, mmu-miR-29a-3p, mmu-miR-29b-3p, mmu-miR-9-5p
